Segmental Vitiligo
Homo sapiens, Harmonizome dataset DisGeNET Gene-Disease Associations

Link: https://www.disgenet.org/browser/0/1/0/C1274648
Set type: disease
Association: gene-disease associations curated from genetic association studies
Measurement: genetic association by data aggregation from genome-wide association and other genetic association studies

Genes (17):
PTGS2, GLB1, IFNE, IL17A, PTPN22, TLR4, ISYNA1, HLA-G, IL1B, CXCL10, EBI3, UVRAG, ACE, TH, IL18R1, NOS2, CCL2
